microRNA set: Rabl6
Species: Mus musculus
Database: miEAA, NPInter mature

microRNAs (4):
- mmu-miR-211-5p
- mmu-miR-362-5p
- mmu-miR-500-3p
- mmu-miR-670-3p
